familial adult myoclonic epilepsy 2
Caenorhabditis elegans, Alliance of Genome Resources disease annotations

A familial adult myoclonic epilepsy characterized by onset of tremor affecting the fingers, hand, and voice in adolescence or young adulthood with somewhat later onset of rhythmic myoclonic jerks and generalized tonic-clonic seizures that has material basis in a heterozygous 5-bp repeat expansion in STARD7 on chromosome 2q11.2.

Identifier: DOID:0111692
Synonyms: ADCME; BAFME2; benign adult familial myoclonic epilepsy 2; benign adult familial myoclonic epilepsy type 2; cortical myoclonus and epilepsy, autosomal dominant; FAME2
Parent terms: is a autosomal dominant disease; is a familial adult myoclonic epilepsy
Evidence codes: IEA electronic annotation

Associated genes (1):
- strt-7 (Phosphatidylcholine transfer protein): implicated via orthology, IEA based on STARD7 (Hsa)
